# congenital afibrinogenemia

Organism: Homo sapiens
Source: Rat Genome Database disease ontology annotations
Evidence codes: EXP inferred from experiment; IAGP association of genotype and phenotype; ISS sequence or structural similarity

A blood coagulation disease that is characterized by an impaired blood clotting resulting from a lack deficiency of a the fibrinogen protein (coagulation factor I).

Genes annotated directly (5):
- ABCB11 (ATP binding cassette subfamily B member 11): EXP from CTD PMID:22120137
- CFI (complement factor I): IAGP from ClinVar; IAGP from ClinVar PMID:15917334; IAGP from ClinVar PMID:17576681; 6 more
- FGA (fibrinogen alpha chain): EXP from CTD PMID:10602365; IAGP from ClinVar; IAGP from OMIM; 11 more
- FGB (fibrinogen beta chain): EXP from CTD; IAGP from ClinVar; IAGP from OMIM; 12 more
- FGG (fibrinogen gamma chain): EXP from CTD; IAGP from ClinVar; IAGP from OMIM; 12 more

Identifier: DOID:2236
Synonyms: afibrinogenemia; AFIBRINOGENEMIA, CONGENITAL; afibrinogenemias; Congenital Afibrinogenaemia; Congenital Afibrinogenaemias; Congenital Afibrinogenemias
Parent terms: is a autosomal recessive disease; is a physical disorder; is a hemorrhagic disease; is a Inherited Blood Coagulation Disease; is a Coagulation Protein Disorders
Child terms with annotated genes: Congenital Dysfibrinogenemia (3)
